Relations of Homo sapiens TMEM39A in curated interaction databases, through Pathway Commons

TMEM39A interacts with ADAM21 (BioGRID) [PMID 33961781]; ADAM33 (BioGRID) [PMID 33961781]; APOA2 (BioGRID) [PMID 33961781]; ATP2B2 (BioGRID) [PMID 33961781]; B4GAT1 (IntAct/BioGRID) [PMID 28514442, 33961781]; BTNL8 (BioGRID) [PMID 26186194]; C3orf52 (BioGRID) [PMID 33961781]; CDH5 (IntAct/BioGRID) [PMID 28514442]; CHRNA4 (BioGRID) [PMID 33961781]; CHRNA9 (IntAct/BioGRID) [PMID 26186194, 28514442, 33961781]; CHRNB4 (BioGRID) [PMID 33961781]; CHRND (IntAct/BioGRID) [PMID 28514442, 33961781]; FBXO2 (BioGRID) [PMID 33961781]; FKBP2 (BioGRID) [PMID 33961781]; GAA (IntAct/BioGRID) [PMID 28514442]; GABRE (IntAct/BioGRID) [PMID 28514442]; HLA-G (BioGRID) [PMID 33961781]; HTR3A (IntAct/BioGRID) [PMID 28514442, 33961781]; HTR3C (IntAct/BioGRID) [PMID 26186194, 28514442, 33961781]; IFI6 (BioGRID) [PMID 33961781]; IL17RC (IntAct/BioGRID) [PMID 28514442]; IL9R (IntAct/BioGRID) [PMID 26186194, 28514442]; KCNMB3 (BioGRID) [PMID 33961781]; KLRC2 (BioGRID) [PMID 33961781]; LRRTM1 (IntAct/BioGRID) [PMID 28514442, 33961781].
TMEM39A interacts with MARCHF4 (BioGRID) [PMID 33961781]; MPPE1 (IntAct/BioGRID) [PMID 28514442, 33961781]; NLGN3 (IntAct/BioGRID) [PMID 28514442, 33961781]; OR10H2 (BioGRID) [PMID 33961781]; PCDHA4 (IntAct/BioGRID) [PMID 28514442]; PCDHA8 (BioGRID) [PMID 33961781]; PCDHGA5 (IntAct/BioGRID) [PMID 28514442, 33961781]; RPN1 (BioGRID) [PMID 34079125]; SCAP (BioGRID) [PMID 33961781]; SLC39A12 (IntAct/BioGRID) [PMID 28514442, 33961781]; ST14 (BioGRID) [PMID 33961781]; SYNE4 (BioGRID) [PMID 26186194]; TCTN2 (IntAct/BioGRID) [PMID 28514442, 33961781]; TENT5A (IntAct/BioGRID) [PMID 28514442, 33961781]; TM2D2 (IntAct/BioGRID) [PMID 28514442, 33961781]; TMEM169 (BioGRID) [PMID 33961781]; TMPRSS3 (IntAct/BioGRID) [PMID 28514442]; TNFSF13B (BioGRID) [PMID 26186194]; TTYH1 (BioGRID) [PMID 33961781]; UPK1A (IntAct/BioGRID) [PMID 28514442]; ZACN (IntAct/BioGRID) [PMID 26186194, 28514442]; ZDHHC12 (BioGRID) [PMID 33961781]; ZNRF4 (IntAct/BioGRID) [PMID 28514442].